PMC5752532-oncotarget-08-109436-s005.xlsx-Up-Neoplasia
Homo sapiens, Enrichr library Rummagene signatures

Study: PMC5752532
Set type: gene sets mined from supplementary tables of open-access papers
Resource: https://rummagene.com/

Labelled up (19):
FBXO5, KIF14, CENPN, DEPDC1, BRCA1, RAD54L, TYMS, FOXM1, ECT2, CDK1, BUB1, BLM, KIF23, TRIP13, MAD2L1, MELK, ORC6, RFC4, CENPI
